mitochondrial RNA metabolic process
Candida parapsilosis CDC317, Gene Ontology annotations

The chemical reactions and pathways involving RNA transcribed from the mitochondrial genome and occurring in the mitochondrion.

Identifier: GO:0000959
Parent terms: is a RNA metabolic process
Child terms with annotated genes: mitochondrial RNA processing (2); mitochondrial transcription (1); transcription initiation at mitochondrial promoter (1); mitochondrial tRNA processing (1)
Aspect: biological process
Evidence codes: IEA electronic annotation

Genes annotated directly (1):
- PET127 (Pet127p): acts upstream of or within, IEA

Further genes annotated to more specific terms (3):
CPAR2_400010, RPO41, SUV3
